telomere maintenance
Canis lupus familiaris, Gene Ontology annotations

Any process that contributes to the maintenance of proper telomeric length and structure by affecting and monitoring the activity of telomeric proteins, the length of telomeric DNA and the replication and repair of the DNA. These processes includes those that shorten, lengthen, replicate and repair the telomeric DNA sequences.

Identifier: GO:0000723
Parent terms: is a DNA metabolic process; is a telomere organization
Child terms with annotated genes: telomere maintenance via recombination (7); telomere maintenance via telomere lengthening (15); telomere capping (10); telomeric loop formation (2); telomere maintenance via semi-conservative replication (3); telomere maintenance in response to DNA damage (6); telomeric loop disassembly (7); telomere maintenance via telomere trimming (3)
Aspect: biological process
Evidence codes: IBA biological aspect of ancestor; IEA electronic annotation

Genes annotated directly (2):
- XRCC5 (X-ray repair cross complementing 5): involved in, IEA; IBA
- XRCC6 (X-ray repair cross complementing 6): involved in, IEA; IBA

Genes annotated directly: involved in, IEA (32):
A0A8I3NG29, ACD, ACTR8, DCLRE1C, DNA2, DSP, ERCC1, ERCC4, HUS1, INO80, INO80C, INO80D, LOC119877459, MUS81, NBN, NFRKB, PIF1, POT1, RAD50, RAD51D, RTEL1, RUVBL1, RUVBL2, SP100, STN1,
TERF1, TERF2, TERF2IP, TERT, TFPT, YY1, ZNF827

Genes annotated directly: involved in, IBA; IEA (9):
- ATR (ATR serine/threonine kinase)
- BLM (BLM RecQ like helicase)
- DCLRE1B (DNA cross-link repair 1B)
- MRE11 (MRE11 homolog, double strand break repair nuclease)
- PRKDC (protein kinase, DNA-activated, catalytic subunit)
- RECQL4 (RecQ like helicase 4)
- RIF1 (replication timing regulatory factor 1)
- WRN (WRN RecQ like helicase)
- ZNF365 (zinc finger protein 365)

Genes annotated directly: involved in, IBA (4):
ATM, RAD52, LRRC34, LTO1

Further genes annotated to more specific terms (16):
- CDK2 (cyclin dependent kinase 2)
- CTC1 (CST telomere replication complex component 1)
- DKC1 (dyskerin pseudouridine synthase 1)
- HMBOX1 (homeobox containing 1)
- NHP2 (NHP2 ribonucleoprotein)
- PCNA (proliferating cell nuclear antigen)
- RAD51 (RAD51 recombinase)
- RAD51C (RAD51 paralog C)
- SLX1A (structure-specific endonuclease subunit SLX1A)
- SLX4 (SLX4 structure-specific endonuclease subunit)
- TEP1 (telomerase associated protein 1)
- TINF2 (TERF1 interacting nuclear factor 2)
- UPF1 (UPF1 RNA helicase and ATPase)
- WRAP53 (WD repeat containing antisense to TP53)
- XRCC1 (X-ray repair cross complementing 1)
- XRCC3 (X-ray repair cross complementing 3)
